Relations of Homo sapiens LSR in curated interaction databases, through Pathway Commons

LSR interacts with ADAM33 (IntAct/BioGRID) [PMID 28514442, 33961781]; ADGRG5 (IntAct/BioGRID) [PMID 28514442, 33961781]; AFDN (BioGRID) [PMID 34079125]; AP1B1 (IntAct/BioGRID) [PMID 28514442, 33961781]; AP2A1 (IntAct/BioGRID) [PMID 28514442]; AP2A2 (IntAct/BioGRID) [PMID 28514442, 33961781]; ARF5 (BioGRID) [PMID 35844135]; ARF6 (BioGRID) [PMID 34079125]; ARL13B (BioGRID) [PMID 35844135]; ARL14 (BioGRID) [PMID 35844135]; ARL4C (BioGRID) [PMID 35844135]; ASIC4 (IntAct/BioGRID) [PMID 28514442, 33961781]; ATG16L1 (BioGRID) [PMID 37689310]; B3GAT1 (BioGRID) [PMID 34079125]; BET1 (IntAct/BioGRID) [PMID 29568061]; BRICD5 (BioGRID) [PMID 33961781]; C11orf52 (BioGRID) [PMID 34079125]; CAV1 (BioGRID) [PMID 34079125]; CCDC8 (BioGRID) [PMID 24711643]; CCNF (BioGRID) [PMID 36114006]; CD1B (BioGRID) [PMID 26186194]; CDC42 (BioGRID) [PMID 31871319]; CDH1 (BioGRID) [PMID 25468996]; CFTR (IntAct) [PMID 36012204]; CHRNA4 (BioGRID) [PMID 33961781].
LSR interacts with CHRNB2 (BioGRID) [PMID 33961781]; CHRNB4 (BioGRID) [PMID 33961781]; CHST5 (BioGRID) [PMID 33961781]; CLDN4 (BioGRID) [PMID 36237976]; CLEC2D (IntAct/BioGRID) [PMID 28514442, 33961781]; CLEC4A (BioGRID) [PMID 33961781]; CXADR (BioGRID) [PMID 34079125]; DDX39A (BioGRID) [PMID 32393512]; DIRAS3 (BioGRID) [PMID 34079125]; DNAJC5 (BioGRID) [PMID 33957083]; DNAJC5B (BioGRID) [PMID 33957083]; DNPEP (BioGRID) [PMID 33961781]; DTX2 (BioGRID) [PMID 35198878]; EBAG9 (BioGRID) [PMID 34079125]; EGFR (IntAct/BioGRID) [PMID 24797263, 35384245]; EPB41L4A (BioGRID) [PMID 34079125]; EPHA4 (IntAct/BioGRID) [PMID 35384245]; EPHA7 (IntAct/BioGRID) [PMID 35384245]; EPHB2 (IntAct/BioGRID) [PMID 35384245]; EPHB6 (IntAct/BioGRID) [PMID 35384245]; EPS15 (IntAct/BioGRID) [PMID 28514442, 33961781]; EPS15L1 (IntAct/BioGRID) [PMID 28514442, 33961781]; ERGIC1 (BioGRID) [PMID 34079125]; ESR1 (IntAct/BioGRID) [PMID 31527615]; ESR2 (BioGRID) [PMID 29509190].
LSR interacts with EZR (BioGRID) [PMID 34079125]; FGFR1 (IntAct/BioGRID) [PMID 35384245]; FGFR4 (IntAct/BioGRID) [PMID 35384245]; FHIP1B (IntAct) [PMID 34882091]; FLOT1 (BioGRID) [PMID 34079125]; GABRE (BioGRID) [PMID 26186194]; GGT7 (IntAct/BioGRID) [PMID 28514442, 33961781]; GJA1 (BioGRID) [PMID 34079125]; GJD3 (BioGRID) [PMID 34079125]; H2BC9 (IntAct/BioGRID) [PMID 30021884]; HFE (BioGRID) [PMID 33961781]; HNF4A (BIND) [PMID 14988562]; HPN (BioGRID) [PMID 33961781]; HRAS (IntAct/BioGRID) [PMID 30194290, 30442766, 30639242]; HTR3A (BioGRID) [PMID 33961781]; HTR3C (BioGRID) [PMID 26186194]; IL9R (IntAct/BioGRID) [PMID 26186194, 28514442, 33961781]; ITFG1 (BioGRID) [PMID 25437307]; ITSN1 (IntAct/BioGRID) [PMID 28514442, 33961781]; KCNJ2 (IntAct) [PMID 32541000]; KCNK16 (BioGRID) [PMID 26186194]; KCNK3 (IntAct) [PMID 36012204]; KIR2DL1 (BioGRID) [PMID 33961781]; KRAS (IntAct/BioGRID) [PMID 30194290, 30442766, 30639242, 34079125]; LAMP1 (IntAct/BioGRID) [PMID 29568061, 34079125].
LSR interacts with LAMP2 (BioGRID) [PMID 34079125]; LAMP3 (BioGRID) [PMID 34079125]; LAMTOR1 (BioGRID) [PMID 34079125]; LCK (BioGRID) [PMID 34079125]; LDLRAD1 (BioGRID) [PMID 33961781]; LMBR1L (BioGRID) [PMID 31073040]; LSMEM2 (BioGRID) [PMID 33961781]; LTK (IntAct/BioGRID) [PMID 35384245]; LYN (BioGRID) [PMID 34079125]; MAPKAPK5 (IntAct/BioGRID) [PMID 21988832]; MARCHF3 (BioGRID) [PMID 32614325]; MARCHF4 (BioGRID) [PMID 32614325]; MARCHF8 (BioGRID) [PMID 32614325]; MARCKS (BioGRID) [PMID 34079125]; MAX (BIND) [PMID 12808131]; MCM7 (IntAct) [PMID 23764002]; MCOLN3 (BioGRID) [PMID 26186194]; MED23 (IntAct/BioGRID) [PMID 25281560]; MYC (BIND) [PMID 12808131]; NRAS (IntAct/BioGRID) [PMID 30194290, 30442766]; NRG1 (IntAct/BioGRID) [PMID 26186194, 28514442, 33961781]; NTRK2 (IntAct/BioGRID) [PMID 35384245]; NTRK3 (IntAct/BioGRID) [PMID 35384245]; NUP50 (BioGRID) [PMID 35831314]; OCLN (BioGRID) [PMID 34079125].
LSR interacts with OGT (BioGRID) [PMID 32994395]; OVOL2 (BioGRID) [PMID 35896951]; PARD3 (BioGRID) [PMID 34079125]; PCDHAC2 (IntAct/BioGRID) [PMID 28514442, 33961781]; PCDHB1 (BioGRID) [PMID 33961781]; PCDHB7 (BioGRID) [PMID 33961781]; PCDHGC4 (BioGRID) [PMID 33961781]; PKHD1 (BioGRID) [PMID 34079125]; PLEKHA4 (BioGRID) [PMID 31091453]; PLK4 (BioGRID) [PMID 27872092]; PRKACA (BioGRID) [PMID 33957083]; PRNP (BioGRID) [PMID 36543142]; PTGER3 (BioGRID) [PMID 26186194]; PTH2R (BioGRID) [PMID 33961781]; PTPN11 (IntAct) [PMID 35384245]; PTPRO (BioGRID) [PMID 28675297]; RAB11A (BioGRID) [PMID 34079125]; RAB2A (BioGRID) [PMID 34079125]; RAB35 (BioGRID) [PMID 34079125]; RAB3B (BioGRID) [PMID 34079125]; RAB5A (BioGRID) [PMID 34079125]; RAB5C (BioGRID) [PMID 34079125]; RAB9A (BioGRID) [PMID 34079125]; RAC1 (BioGRID) [PMID 31871319]; RAC2 (BioGRID) [PMID 31871319].
LSR interacts with RAC3 (BioGRID) [PMID 31871319]; RALBP1 (IntAct/BioGRID) [PMID 28514442, 33961781]; RARG (IntAct/BioGRID) [PMID 21988832]; RDX (BioGRID) [PMID 35831314]; REPS1 (IntAct/BioGRID) [PMID 28514442, 33961781]; RHOA (BioGRID) [PMID 31871319]; RHOB (BioGRID) [PMID 31871319, 34079125]; RHOC (BioGRID) [PMID 31871319]; RHOD (BioGRID) [PMID 31871319]; RHOF (BioGRID) [PMID 31871319]; RHOG (BioGRID) [PMID 31871319]; RHOH (BioGRID) [PMID 31871319]; RHOJ (BioGRID) [PMID 31871319]; RHOQ (BioGRID) [PMID 31871319]; RHOU (BioGRID) [PMID 31871319]; RHOV (BioGRID) [PMID 31871319]; RND1 (BioGRID) [PMID 31871319]; RND2 (BioGRID) [PMID 31871319]; RND3 (BioGRID) [PMID 31871319]; RNF128 (BioGRID) [PMID 32614325]; RNF149 (BioGRID) [PMID 33961781]; RNF4 (BioGRID) [PMID 29180619]; ROR1 (IntAct/BioGRID) [PMID 35384245]; ROR2 (IntAct/BioGRID) [PMID 35384245]; RPN1 (BioGRID) [PMID 32788342].
LSR interacts with SCAP (BioGRID) [PMID 33961781]; SFN (IntAct/BioGRID) [PMID 15778465, 36931259]; SMAD3 (BioGRID) [PMID 33961781]; SMAD4 (BioGRID) [PMID 31932471]; SMAD5 (IntAct/BioGRID) [PMID 28514442, 33961781]; SMIM5 (BioGRID) [PMID 33961781]; SPINT2 (IntAct/BioGRID) [PMID 26186194, 28514442, 33961781]; ST14 (BioGRID) [PMID 33961781]; STON2 (IntAct/BioGRID) [PMID 28514442, 33961781]; STX4 (BioGRID) [PMID 34079125]; STX6 (BioGRID) [PMID 34079125]; STX7 (BioGRID) [PMID 34079125]; SYNE4 (IntAct/BioGRID) [PMID 26186194, 28514442, 33961781]; TAF1 (BIND) [PMID 12808131]; TGFA (BioGRID) [PMID 33961781]; TGFBR2 (BioGRID) [PMID 26186194]; TGOLN2 (IntAct/BioGRID) [PMID 29568061]; TMEM130 (BioGRID) [PMID 33961781]; TMEM17 (IntAct/BioGRID) [PMID 26638075]; TMEM216 (IntAct/BioGRID) [PMID 26638075]; TMEM231 (BioGRID) [PMID 26186194]; TMEM30A (IntAct/BioGRID) [PMID 26186194, 28514442, 33961781]; TMPRSS13 (BioGRID) [PMID 33961781]; TNFRSF10B (BioGRID) [PMID 26186194]; TNIP2 (BioGRID) [PMID 27609421].
LSR interacts with VPS45 (IntAct/BioGRID) [PMID 28514442, 33961781]; YWHAB (IntAct/BioGRID) [PMID 15324660, 17353931, 28514442, 33961781, 36931259]; YWHAE (IntAct/BioGRID) [PMID 17979178, 31980649, 36931259]; YWHAG (IntAct/BioGRID/HPRD) [PMID 15324660, 17353931, 28514442, 33961781, 36931259]; YWHAH (IntAct/BioGRID) [PMID 17979178, 28514442, 33961781, 36931259]; YWHAQ (IntAct/BioGRID) [PMID 28514442, 33961781, 36931259]; YWHAZ (IntAct/BioGRID) [PMID 36931259]; ZFPL1 (BioGRID) [PMID 34079125]; ZRANB1 (BioGRID) [PMID 35944360].